Disease: Keshan disease
Species: Rattus norvegicus
Database: Rat Genome Database disease ontology annotations
Description: A nutritional deficiency that is disease characterized by a cardiomyopathy secondary to selenium deficiency.
Identifier: DOID:0050083
Parent terms: is a cardiomyopathy; is a nutritional deficiency disease; is a Enterovirus Infections
Evidence codes: ISO sequence orthology

Genes annotated directly (3):
- Cyp1a1 (cytochrome P450, family 1, subfamily a, polypeptide 1): ISO PMID:26893848
- Cyp2c6 (cytochrome P450, family 2, subfamily C, polypeptide 6): ISO PMID:26893848
- Gpx1 (glutathione peroxidase 1): ISO PMID:21055077
